Organism: Homo sapiens
Source: DIANA-TarBase v9

Genes raised by the microRNA, by Microarrays (4):
- FZD3 (frizzled class receptor 3)
- PIK3R5 (phosphoinositide-3-kinase regulatory subunit 5)
- CBL (Cbl proto-oncogene)
- FGF9 (fibroblast growth factor 9)

Targets supported by HITS-CLIP (2):
PANK1 ZNF618

Targets supported by Luciferase Reporter Assay, Microarrays, Western Blot, qPCR (1):
SLC2A1

Targets supported by Microarrays (18):
- NKX3-1 (NK3 homeobox 1)
- PIK3CG (phosphatidylinositol-4,5-bisphosphate 3-kinase catalytic subunit gamma)
- CRK (CRK proto-oncogene, adaptor protein)
- NOS2 (nitric oxide synthase 2)
- FZD10 (frizzled class receptor 10)
- RUNX1T1 (RUNX1 partner transcriptional co-repressor 1)
- GRB2 (growth factor receptor bound protein 2)
- TRAF1 (TNF receptor associated factor 1)
- SMO (smoothened, frizzled class receptor)
- WNT11 (Wnt family member 11)
- AKT2 (AKT serine/threonine kinase 2)
- CDK6 (cyclin dependent kinase 6)
- FLT3 (fms related receptor tyrosine kinase 3)
- WNT4 (Wnt family member 4)
- ETS1 (ETS proto-oncogene 1, transcription factor)
- CXCL8 (C-X-C motif chemokine ligand 8)
- TRAF4 (TNF receptor associated factor 4)
- MMP2 (matrix metallopeptidase 2)

Targets supported by PAR-CLIP (31):
- SLC34A3 (solute carrier family 34 member 3)
- ITGB8 (integrin subunit beta 8)
- SLC25A21 (solute carrier family 25 member 21)
- DR1 (down-regulator of transcription 1)
- INO80 (INO80 complex ATPase subunit)
- YWHAB (tyrosine 3-monooxygenase/tryptophan 5-monooxygenase activation protein beta)
- CHAF1A (chromatin assembly factor 1 subunit A)
- UQCRQ (ubiquinol-cytochrome c reductase complex III subunit VII)
- SP3 (Sp3 transcription factor)
- FBXO41 (F-box protein 41)
- PUS1 (pseudouridine synthase 1)
- ADGRL2 (adhesion G protein-coupled receptor L2)
- FAM135A (family with sequence similarity 135 member A)
- INTS5 (integrator complex subunit 5)
- ADNP2 (ADNP homeobox 2)
- TBL1XR1 (TBL1X/Y related 1)
- USP46 (ubiquitin specific peptidase 46)
- SULT1B1 (sulfotransferase family 1B member 1)
- KDM3A (lysine demethylase 3A)
- PRDM12 (PR/SET domain 12)
- NUP37 (nucleoporin 37)
- SOX14 (SRY-box transcription factor 14)
- SRSF2 (serine and arginine rich splicing factor 2)
- MAFK (MAF bZIP transcription factor K)
- EXOC5 (exocyst complex component 5)
- HNRNPH2 (heterogeneous nuclear ribonucleoprotein H2)
- GRAMD1B (GRAM domain containing 1B)
- RPL8 (ribosomal protein L8)
- KBTBD7 (kelch repeat and BTB domain containing 7)
- H4C13 (H4 clustered histone 13)
- PIM2 (Pim-2 proto-oncogene, serine/threonine kinase)

microRNA: hsa-miR-1291
